Organism: Homo sapiens
Source: ChEA3 tissue library, colon
Content: genes co-expressed with the factor in samples of this tissue

Co-expressed genes (300):
THAP8, MAGED4, XRCC1, FHL3, IFFO1, DCPS, RNF144B, FRY, DNAJB5, TRO, WDFY2, QKI, ZNRD2, UBE2E2, ZNF449, ADCYAP1R1, CMC4, WBP1, FEZ1, PML, RTN1, FUZ, LNP1, KCTD7, SPART,
AC245100.1, HOXB2, FXYD5, ELAVL4, RAB4B-EGLN2, AC069368.3, DUSP28, BEX4, CNTN2, HSPB7, EVC, NCAM1, HLX, CAND2, ZNF274, BEX1, PCDHB10, ELL, RIT1, LRRN1, HIKESHI, MAP6, MTHFR, STX8, DNAAF19,
BOC, EFS, C22orf39, EHD1, AF131216.1, MAP3K14, CDKN1C, AL049829.1, C1orf52, PHF21A, SLC22A17, PPP2R3C, CEBPB, MLLT11, CA11, JAM2, UBALD1, MDGA1, MPV17, HECTD2, TICAM2, LIME1, TMEM204, ZNF728, CMTM7,
EPHA3, MAGEH1, PLEKHF1, NRF1, LACTB, JSRP1, NDUFS7, RP11-51L5.7, SEC61A2, DENND2B, GNA15, RNASEH2B, CTD-3105H18.16, POGLUT2, NIF3L1, AC006486.9, ARMCX1, CRABP1, OR4A11P, ATP6AP1, CCDC167, PPP1R17, CCDC184, LAMP5, GAP43,
IFIH1, NOP10, APBA3, PEAK3, VAMP5, RTL5, KLF7, NUDT10, SEMA6C, CUX2, INA, PHF11, OTUB1, MRFAP1L1, RAB7A, SMIM11B, CTNND2, SYT11, PEX14, RP11-474G23.1, TAGLN3, TMEM258, VCPKMT, MCRIP1, DTNBP1,
NDN, PNMA8B, ELAVL3, MCRIP2P2, TMBIM1, NINJ1, FGFBP3, MUS81, C12orf57, CTD-2554C21.1, RP11-1012A1.4, CYRIA, RNF146, LRCH2, RP11-548K12.11, EPHB1, C10orf95, WDR91, SGF29, AD000671.6, APBB1, PTPRZ1, STMN4, MRPL53, PDZD4,
CREB3, GPR141, MED15, H3-7, ARID5A, CTC-487M23.8, GPHRA, POP4, GTPBP8, MAGED4B, ZSCAN18, MRPL36, RP11-362M19.1, MTND3P24, RP13-359K18.1, ADRM1, RP11-196G11.1, RPL36P1, TMEM60, OR5D14, CTB-133G6.1, TUBA1A, SAMD10, YRDCP3, SNURF,
CHRDL1, ARL3, SMAP2, CCR10, RP11-500K19.2, AC139712.1, RAD51B, RP11-782E2.2, NSG2, TCEAL3, CRIP2, RGL1, RNASEH2C, KCNAB1, RP11-303G3.10, IFT46, SESTD1, NEUROD4, CDK9, TMEM187, TATDN1, IGDCC3, PPP1R7, NAP1L3, OR5BM1P,
CRMP1, PIAS3, NCSTNP1, CTA-415G2.2, ABHD13, ZNF423, RP11-170L9.1, CRB3P1, LSM6, PRMT2, MAPK4, OLFML3, BTD, SPOP, TIMM8A, C11orf98, UBXN11, BID, DMAC1, C1orf50, RP11-474L11.3, ST3GAL3, LONRF3, IGFLR1, TPM3,
FAM181A, PTN, KMT5C, ARLN, MEF2A, RP1-81D8.6, KLHDC8B, RP11-373F14.1, STAC, CELF3, LAMTOR2, RP11-90P16.2, TPP1, RP11-17E15.1, ZBTB4, CTD-3051L14.14, RPS26, NDUFA5P7, TTC33, BLVRB, RP1-313L4.4, AB019438.66, AC004866.1, AC005042.1, AC005176.1,
AC005176.3, AC006133.3, AC006499.9, AC007274.5, AC007322.5, AC008622.1, AC008641.1, AC009121.1, AC010154.2, AC010518.3, AC011380.1, AC012363.1, AC015818.6, AC016734.1, AC018902.1, AC022210.1, AC023274.4, AC026449.1, AC055866.1, AC063956.1, AC063956.2, AC069157.1, AC069499.1, AC073130.2, AC097463.2,
AC098784.1, AC104581.1, AC105009.1, AC137675.1, AF196972.10, AL049872.1, AL135842.1, AL138751.1, AL158839.1, AL162426.1, AL356135.1, AP000350.8, AP001888.1, BTG4P1, CDY12P, CDY13P, CDY15P, CDY8P, CH17-184J24.2, CH17-184J24.3, CH17-184J24.4, CH17-184J24.5, CH17-220P3.1, CH17-220P3.2, CH17-220P3.3

Transcription factor: PRDM8 (PR/SET domain 8)
